MP_INCREASED_CIRCULATING_TRIGLYCERIDE_LEVEL
Mus musculus, MSigDB 2026.2.Mm, Mammalian Phenotype Ontology

greater concentration of naturally occurring esters of three fatty acids and glycerol in the blood; triglycerides are widespread in adipose tissue, commonly circulate in the blood in the form of lipoproteins, and are involved in the process of bidirectional transference of adipose fat and blood glucose with the liver

Exact source: MP:0001552

Members (277):
2010003K11Rik, Abca1, Abcg5, Abcg8, Abhd15, Acacb, Acot11, Acot5, Acsm3, Adcyap1, Adipoq, Adipor1, Agpat2, Agtrap, Aida, Akp3, Akr1b7, Alad, Aldoc, Alms1, Ampd2, Ankrd26, Apc, Apoa1, Apoa5,
Apob, Apoc1, Apoc2, Apoc4, Apoe, Aqp8, Aqp9, Arid3a, Asic1, Atn1, Atp10a, Baat, Bbs2, Bmal1, Boc, Brd2, Bscl2, C1qtnf12, C1qtnf2, Cacfd1, Cav1, Cavin1, Ccdc18, Ccnq, Cd36,
Cdc20b, Cdk4, Cebpa, Cebpb, Cep19, Ces1g, Cib2, Clock, Cog2, Col18a1, Col4a5, Col9a2, Col9a3, Colec10, Cpe, Cpt1c, Crtc1, Csf2, Cstb, Cth, Cyb561, Cyp19a1, Cyp27a1, Dennd5b, Dnajc2,
Echdc1, Ecscr, Elovl6, Enho, Epm2a, Epx, Ermn, Exph5, Ezh2, Fabp3, Fgf21, Foxa2, Fto, G6pc1, Gars1, Gck, Ghrhr, Glg1, Gm26330, Gm5127, Gna11, Gnao1, Gnas, Gpihbp1, Gpr26,
Gpr61, Gramd1c, Grm3, Gt(ROSA)26Sor, Hadh, Hmgcr, Hoxa2, Iigp1c, Il21r, Il25, Insr, Ints12, Ipo7, Irs1, Irs2, Itgbl1, Kcna6, Kctd1, Kdm3a, Kif18b, Kif2c, Klf15, Klhl5, Kmt2b, L3mbtl3,
Lactb, Lamb2, Larp6, Lcat, Ldlr, Ldlrap1, Lep, Lepr, Lipc, Lipe, Lipg, Lipi, Lmf1, Lpin1, Lpl, Lrp6, Lst1, Lypd3, Lyplal1, Marchf8, Mecp2, Mgat4a, Mir378a, Msi2, Msto1,
mt-Tl1, Mta1, Muc2, Myo18b, Nadk2, Neil1, Neu2, Nexmif, Nfasc, Nisch, Nodal, Nos1, Nos2, Nos3, Nqo1, Nr1h4, Nrxn2, Nsmce1, Nuak2, Nxn, Oca2, Oma1, Orm2, Osbpl8, Osmr,
Otc, Otud3, Padi4, Pak1, Pax5, Pck1, Pcmt1, Pcsk9, Pdgfrb, Pdzd8, Phb1, Phkb, Phrf1, Piezo2, Pik3c2g, Plagl2, Plekhh1, Pls3, Plscr3, Plvap, Pm20d1, Pon3, Ppa1, Ppara, Ppard,
Pparg, Ppargc1b, Ppme1, Ppp1r3c, Prf1, Prkab2, Prlh, Ptcd1, Pttg1, Rab28, Ralgapa1, Raly, Rapgef3, Rasal3, Rbm20, Retreg3, Rgs9, Rhobtb1, Rnf10, Rpl26, Rras, Rrm2b, Runx1t1, Rwdd1, Scarb1,
Sclt1, Scp2, Scrib, Sdc2, Sec61a1, Serpina3c, Shld1, Sidt2, Sik2, Sik3, Sirt3, Slc37a4, Slc38a10, Slc39a8, Slc40a1, Sln, Snap25, Soat2, Stag1, Steap4, Syne3, Tgfa, Thrb, Thsd7b, Tlr5,
Tm6sf2, Tm9sf3, Tmem237, Tnfaip1, Tpcn2, Tra2b, Trabd2b, Trappc9, Trim13, Trpc2, Tsga13, Tub, Txnip, Ube2b, Ube3c, Uox, Usp24, Vcp, Vldlr, Wdfy2, Wnt3a, Wrn, Xrcc5, Zc3h12c, Zdhhc4,
Zeb1, Zranb3
